Organism: Danio rerio
Source: Gene Ontology annotations
Aspect: biological process
Evidence codes: IBA biological aspect of ancestor

Genes annotated directly (1):
- ttpa (tocopherol (alpha) transfer protein): involved in, IBA

GO term: vitamin E metabolic process
The chemical reactions and pathways involving vitamin E, tocopherol, which includes a series of eight structurally similar compounds. Alpha-tocopherol is the most active form in humans and is a powerful biological antioxidant.
Identifier: GO:0042360
Synonyms: tocopherol metabolic process; tocopherol metabolism; vitamin E metabolism
Parent terms: is a metabolic process
